# Coa carboxylases (CCB)

Organism: Drosophila melanogaster
Source: FlyBase gene groups

Members (3):
- Mccc2 (Methylcrotonoyl-CoA carboxylase 2)
- Mccc1 (Methylcrotonoyl-CoA carboxylase 1)
- ACC (Acetyl-CoA carboxylase)

Identifier: FBgg0000844
Parent terms: subgroup of Carbon-carbon ligases (CCLIG)
